coronary heart disease
Homo sapiens, Enrichr library OMIM Expanded

Set type: genes associated with a disease
Resource: http://www.omim.org/downloads

Genes (86):
ARHGEF4, ARNT, CHDS2, AHR, STAT3, GIPC1, HDAC2, APC, CHDS8, JAK1, CHDS3, AIP, TSHR, HNF1B, THRA, CDX2, PTPRU, CHDS4, ADORA2A, HSP90AA1, RELA, DRD2, VIPR1, IQGAP1, CSNK2A1,
DRD1, PLAG1, PTPN13, CREB1, CDK1, GTF2B, KPNA2, CRHR1, EP300, FUS, AXIN2, BUB1, HMGA2, MEN1, ADCY5, PPP2CA, LHB, MMP3, NR2F1, GNAQ, OPRD1, TFAP2A, JAK2, CSNK2A2, NFKB1,
CCND1, CTBP1, TSHB, EGFR, RGS18, PPARA, GNAI2, ADCY2, CTNNB1, PIK3R1, CGA, CREBBP, HNF4A, GNAS, CXCR2, PRKACA, CEBPA, NHERF1, POU2F1, CAV3, ADCY1, HNF1A, CHDS1, IGF1R, CAV1,
CHD5, PTGIR, ADRB2, LHCGR, PTPRK, PTK2, SMAD1, FOS, NCOR2, CHDS9, AKAP13
